Organism: Homo sapiens
Source: ChEA3 tissue library, osteoblast
Content: genes co-expressed with the factor in samples of this tissue

Co-expressed genes (300):
NOC4L, APEX2, PRPF19, CCDC86, SMARCB1, SUV39H1, BAG6, EEFSEC, SF3A2, U2AF2, GRWD1, MCM5, ACD, SF3B4, USP11, ELAC2, SNRPA, RALY, TOE1, TRAP1, EFTUD2, PCIF1, FARSA, USP39, CD2BP2,
PPP5C, APEX1, MTHFD1, POLDIP3, TUBG1, DNAJA3, POLDIP2, TMEM201, GEMIN4, TBL3, CSK, NUP93, MRPS2, EIF4A3, PRMT5, GPKOW, PUF60, SGTA, NRM, GTF3C5, MCM2, SF3A1, RPA1, RBM42, MCM7,
SHKBP1, RAB5C, CCDC71, PSMF1, BRME1, PFAS, PPP2R5D, ATIC, HDGF, SENP3, ERAL1, TUBA1B, PES1, IFRD2, NSFL1C, PTPA, NUP85, RAB35, PRPF6, PPP1CA, YJU2, MCRS1, DUS2, SMYD5, NRGN,
SZRD1, LRRC20, APEH, SAE1, UTP4, PDCD2L, PSMD3, DDX56, RAB1B, ORC1, NMT1, PRMT1, KHSRP, MCM3, SF3B2, DCTN2, TUBB4B, COPS6, DDX28, NLE1, GOT2, ILF2, DDX19B, THEM6, PSME3,
XRCC6, UBQLN4, PA2G4, PTBP1, RANGAP1, FANCG, HASPIN, SOX7, WBP11, BOP1, PRPF4, TUBA1C, POLD1, TUFM, KATNB1, EIF4A1, DDX39A, CAD, SPINDOC, PGAM5, DLST, HSPBP1, PTMS, DCAF15, THOP1,
ITPRIPL1, YWHAE, SNX17, CDK4, GINS1, BYSL, EDC3, UNC45A, DMAC2, VPS72, LIG1, QARS, TUBB4A, POLA2, NUBP1, SNRNP40, IP6K1, JMJD7, SLFN13, POLE3, MED16, TIMELESS, POLD2, PCBP1, PATZ1,
GTF2H4, DNAJC11, MRPL37, STIP1, L3MBTL2, UBE2I, CCT7, NELFCD, SSRP1, NOP2, RAVER1, NOC2L, ARSI, TIMM22, HCK, TRIM21, NDUFV1, ACTR1A, TRIM28, DDX23, GTPBP6, NCAPD3, FASTKD4, MLH1, ELAVL1,
UQCRC1, DNM2, TUBB, NOB1, MYG1, EIF4A1P10, EEF1G, CLUH, NCAPH, MYBL2, CHMP1A, GART, GTPBP1, HNRNPAB, RUVBL2, WDR76, PLK1, SF3A3, AP1B1, FOXA3, GPS1, CCT3, ACO2, ZC3HC1, USP18,
IMMT, RFT1, JPT2, EEF2KMT, CPNE1, MRTO4, CCL8, SAP30BP, GRK6, RUVBL1, HDAC1, EIF4A1P2, URM1, CHTOP, THAP4, EFNA1, RFWD3, INTS9, EHD4, PKM, SRP68, OR7E11P, ATP5F1B, MRPL49, MESP2,
VARS1, CCDC22, CENPO, EIF5A, NUDC, PPIF, KCNAB3, CDCA4, PTDSS1, UBIAD1, NKX2-6, VGF, PTMA, CDC45, PPIA, KB-1396H2.2, MDH2, UNG, ACAD9, FOXP4, SLC35A4, COASY, IL2RB, RAB34, SMPD4,
ACOD1, ZDHHC22, AAR2, DCPS, KARS1, TELO2, GATB, CYP2S1, USP5, TMEM177, ILRUN, ACTR5, MTCH1, TMEM222, PKN3, PPIAP9, ACTG1, AC243790.1, RASGEF1C, XRCC1, PMPCA, IMP4, TTI1, RP11-544M22.13, MX1,
MED27, PMEL, MED24, RAD23A, KLF16, DHX37, SH3BP1, TBC1D10B, CIZ1, NCAPH2, WDR46, GINS4, RTL8A, GSK3A, HMGA1, ASCC2, NCAPD2, TTLL12, DERL3, TAB1, RRP9, ARMC7, MACROH2A2, DRD2, CDCA7

Transcription factor: NFYC (nuclear transcription factor Y subunit gamma)
